GO term: tRNA wobble adenosine to inosine editing
Species: Arabidopsis thaliana
Database: Gene Ontology annotations
Description: The process in which an adenosine at position 34 of a tRNA is post-transcriptionally converted to inosine. The wobble nucleoside of the tRNA sequence  (position 34) corresponds to the first position of the anticodon.
Identifier: GO:0002100
Parent terms: is a tRNA wobble base modification; is a adenosine to inosine editing
Aspect: biological process
Evidence codes: IBA biological aspect of ancestor; IDA direct assay; IEA electronic annotation; IMP mutant phenotype

Genes annotated directly (2):
- emb2191 (Cytidine/deoxycytidylate deaminase family protein): involved in, IBA
- TADA (tRNA arginine adenosine deaminase): acts upstream of or within, IDA PMID:19460869; IMP PMID:19460869 | involved in, IEA; IBA
